# chromosome, centromeric region

Organism: Bos taurus
Source: Gene Ontology annotations
Aspect: cellular component
Evidence codes: IBA biological aspect of ancestor; IDA direct assay; IEA electronic annotation; ISS sequence or structural similarity

The region of a chromosome that includes the centromeric DNA and associated proteins. In monocentric chromosomes, this region corresponds to a single area of the chromosome, whereas in holocentric chromosomes, it is evenly distributed along the chromosome.

Genes annotated directly (8):
- AURKB (aurora kinase B): located in, IDA (exists during meiotic metaphase I; exists during meiotic metaphase II) PMID:20739377; IEA
- BIRC5 (baculoviral IAP repeat containing 5): is active in, IEA | located in, ISS; IEA
- CENPV (centromere protein V): is active in, IEA
- DAXX (death domain associated protein): located in, IEA | part of, IEA
- ERCC6L2 (ERCC excision repair 6 like 2): located in, ISS; IEA
- PGRMC1 (progesterone receptor membrane component 1): located in, IDA (exists during meiotic metaphase I; exists during meiotic metaphase II) PMID:20739377
- SKP1 (S-phase kinase associated protein 1): located in, ISS
- SYCP3 (synaptonemal complex protein 3): located in, ISS; IEA

Genes annotated directly: located in, IEA (55):
CENPL, A0ABI0P0X3, PPP2CB, KIF2C, CENPU, SMC3, STAG1, CENPE, CENPS, NSMCE1, HELLS, FLYWCH1, CDK11, PPP2R1A, CENPK, CENPP, SUV39H1, MIS12, CENPX, UVRAG, CENPN, CENPA, RAD21, STAG3, INCENP,
TOP2A, MIS18BP1, KAT7, NOAZFP, SGO2, SMC1B, FMR1, NGDN, PKHD1, CENPB, PPP2CA, NCAPD3, SMC4, SUV39H2, STAG2, ERCC6L, WAPL, DNMT3A, DSCC1, LUZP1, LOC101906134, CENPO, CENPT, CENPQ, A0AAA9S2K6,
SGO1, LOC782601, SMC1A, ZW10, PLK1

Genes annotated directly: is active in, IBA | located in, IEA (4):
- CENPF (centromere protein F)
- HJURP (Holliday junction recognition protein)
- MIS18A (MIS18 kinetochore protein A)
- OIP5 (Opa interacting protein 5)

Further genes annotated to more specific terms (111):
A0A3Q1LMR9, A0A3Q1LMY1, A0A3Q1LTV2, A0A3Q1M588, A0A3Q1MUD5, ANAPC16, ATRX, AURKA, BAZ1A, BAZ1B, BUB1, BUB1B, BUB3, CBX1, CBX3, CDC20, CDT1, CEBPB, CENPC, CENPH, CENPI, CHMP1B, CHMP3, CHMP4A, CHMP4C,
CHMP5, CHMP6, CKAP5, DSN1, DYNC1LI1, DYNLL1, FBXO28, G2E3, GPATCH11, H2BC11, H3-3A, H3-3D, H3-4, H3-5, HSF1, KAT2B, KAT5, KAT8, KDM4A, KDM4B, KIF18A, KMT5C, KNL1, KNSTRN, KNTC1,
LOC101904477, LOC132343308, LOC524768, LOC613345, LOC780876, LOC781224, LRWD1, MACROH2A1, MAD1L1, MEAF6, MEIKIN, MTBP, NCAPG, NDC80, NDE1, NDEL1, NEK2, NSL1, NUF2, NUP107, NUP133, NUP37, NUP43, NUP98, ORC2,
PAFAH1B1, PLK5, PMF1, PPP1R12A, PRP4K, PSEN2, RASSF2, REC8, SEH1L, SIN3A, SIRT6, SKA1, SKA2, SKA3, SMARCA5, SNAI1, SPAG5, SPC24, SPC25, SPDL1, SPOUT1, SS18L1, SUGT1, SYCP2, SYCP2L,
TEX14, TP53BP1, TPR, TTK, UHRF2, XPO1, ZNF276, ZNF512, ZNF618, ZWILCH, ZWINT

Identifier: GO:0000775
Synonyms: centromere complex; chromosome, centric region
Parent terms: is a chromosomal region
Child terms with annotated genes: condensed chromosome, centromeric region (118); pericentric heterochromatin (26); chromosome, centromeric core domain (7)
